Gene set: MP:0004622 sacral vertebral fusion
Species: Mus musculus
Database: Enrichr library MGI Mammalian Phenotype 2017
Set type: genes associated with a phenotype

Genes (11):
Chuk, Nacc1, Nrarp, Gli3, Hoxd13, Ror2, Bmal1, Sulf2, Axin1, Hoxd9, Hoxd10
